# familial hypercholanemia

Organism: Homo sapiens
Source: GenCC gene-disease validity submissions

Genes (3):
- TJP2 (tight junction protein 2): supportive (autosomal recessive, Orphanet) PMID:12704386
- EPHX1 (epoxide hydrolase 1): supportive (autosomal recessive, Orphanet) PMID:12878321 PMID:25992604
- BAAT (bile acid-CoA:amino acid N-acyltransferase): limited (unknown, Laboratory for Molecular Medicine); supportive (autosomal recessive, Orphanet) PMID:12704386

Identifier: MONDO:0011905
